Organism: Homo sapiens
Source: Enrichr library lncHUB lncRNA Co-Expression
Set type: genes whose expression correlates most with the named gene across public RNA-seq samples
Resource: https://amp.pharm.mssm.edu/lnchub/

Genes (100):
ACAP1, ADA, ADAMTS17, AMBN, APBB1IP, ARL5C, ARPP21, ASF1B, BCL11B, BHLHE23, C17orf67, CAMSAP3, CARMIL2, CBFA2T3, CCNB2, CCR9, CD1A, CD1B, CD1C, CD1D, CD1E, CD2, CD247, CD3D, CD3E,
CD3G, CD7, CD8A, CD8B, CD8B2, CDKN2D, CEP128, CLPSL1, CRYBB1, CTCF, DGKA, DNTT, DSG4, E2F2, ELOVL4, FBXL12, GMFG, GRAP2, GTSE1, H1-10, HASPIN, HMGB2, HMMR, HOXD12, ITK,
KIF11, KIF15, LAT, LCK, LEF1, LETM1, LMNB1, MKI67, MTA3, MTRFR, MZB1, NEIL3, NFATC3, NPW, NUSAP1, OR10K1, OR10R2, OR10T2, PITPNM2, PLK1, PSMB11, PTBP1, PTCRA, PTMA, PVRIG,
RAG1, RAG2, RNASEH2B, SEPTIN1, SH2D1A, SH3TC1, SIT1, SLAMF1, SMPD3, SP9, STMN1, TBATA, TBC1D10C, TCF7, TFDP2, THEMIS, TMEM131L, TMIGD2, TRAF3IP3, TRAT1, UBASH3A, UHRF1, ZAP70, ZIC2, ZIC5

Gene set: LINC01749
